# TCF7L2_Panc1_hg19_1 (part 2 of 3)

Organism: Homo sapiens
Source: Harmonizome dataset ENCODE Transcription Factor Binding Site Profiles
Set type: transcription factor binding site profile
Association: gene-transcription factor binding site profile associations by binding of transcription factor near transcription start site of gene in cell line
Measurement: transcription factor DNA-binding by ChIP-seq

Genes, continued:
HINT1, HINT2, HINT3, HIP1, HIP1R, HIPK1, HIPK3, HIRA, HIRIP3, HIVEP1, HIVEP2, HJURP, HLA-E, HLA-H, HLTF, HLX, HM13, HMBOX1, HMCES, HMCN1, HMG20A, HMG20B, HMGA1, HMGA2, HMGB1,
HMGB2, HMGB3, HMGCR, HMGCS1, HMGN1, HMGN2, HMGN3, HMGN4, HMGN5, HMGXB3, HMGXB4, HMMR, HMOX1, HMOX2, HMX2, HMX3, HNMT, HNRNPA0, HNRNPA1, HNRNPA1L2, HNRNPA1P10, HNRNPA2B1, HNRNPA3, HNRNPAB, HNRNPC,
HNRNPD, HNRNPDL, HNRNPF, HNRNPH1, HNRNPH2, HNRNPH3, HNRNPK, HNRNPL, HNRNPLL, HNRNPM, HNRNPR, HNRNPU, HNRNPUL1, HNRNPUL2, HNRNPUL2-BSCL2, HOMER1, HOMEZ, HOTAIR, HOTAIRM1, HOXA1, HOXA10, HOXA10-HOXA9, HOXA11, HOXA11-AS, HOXA2,
HOXA5, HOXA6, HOXB2, HOXB3, HOXB4, HOXB5, HOXB6, HOXB7, HOXB8, HOXB9, HOXC10, HOXC11, HOXC12, HOXC13, HOXC4, HOXC5, HOXC6, HOXC9, HP1BP3, HPCAL1, HPD, HPS3, HPS4, HPS5, HPS6,
HRAS, HRCT1, HRH1, HRK, HROB, HS2ST1, HS3ST3B1, HS6ST3, HSBP1L1, HSCB, HSD11B1L, HSD17B10, HSD17B11, HSD17B12, HSD17B4, HSD52, HSDL1, HSDL2, HSF2, HSF2BP, HSP90AB1, HSP90B1, HSPA12A, HSPA13, HSPA14,
HSPA2, HSPA4, HSPA4L, HSPA5, HSPA8, HSPA9, HSPB1, HSPB6, HSPBAP1, HSPBP1, HSPD1, HSPE1, HSPE1-MOB4, HSPG2, HSPH1, HTATIP2, HTATSF1, HTR1B, HTR7, HTRA1, HTRA2, HUS1, HYAL2, HYCC2, HYI,
HYKK, HYOU1, IARS1, IBA57, IBTK, ICAM5, ICE1, ICE2, ID1, ID2, ID3, IDE, IDH1, IDH2, IDH3B, IDH3G, IDI1, IDS, IER2, IER3, IER5, IER5L, IFFO1, IFI27L1, IFI35,
IFI6, IFIH1, IFIT3, IFIT5, IFITM5, IFNAR1, IFNGR1, IFT122, IFT140, IFT172, IFT20, IFT27, IFT38, IFT46, IFT52, IFT56, IFT57, IFT70A, IFT70B, IFT80, IFTAP, IGBP1, IGDCC3, IGF1R, IGF2BP1,
IGF2BP2, IGF2BP3, IGF2R, IGFBP6, IGFLR1, IGHMBP2, IHH, IK, IKBIP, IKBKE, IKBKG, IKZF3, IKZF5, IL10RA, IL12A, IL13RA1, IL17RB, IL17RC, IL17RD, IL1RAP, IL38, IL3RA, IL40, IL4I1, IL4R,
IL6ST, IL7, ILDR1, ILF2, ILF3, ILK, IMMP1L, IMMP2L, IMMT, IMP3, IMP4, IMPA1, IMPA2, IMPACT, IMPDH2, INAFM1, INAVA, INCENP, INF2, ING1, ING2, ING3, ING4, INHBB, INKA2,
INO80, INO80B, INO80B-WBP1, INO80C, INO80D, INO80E, INPP5A, INPP5K, INPPL1, INSIG1, INSM1, INSYN2B, INTS1, INTS10, INTS12, INTS13, INTS14, INTS15, INTS2, INTS3, INTS4, INTS5, INTS6L, INTS7, INTS8,
INTS9, INVS, IP6K1, IPMK, IPO11, IPO13, IPO4, IPO7, IPO8, IPO9, IPPK, IQCB1, IQCH, IQCK, IRAG1-AS1, IRAK1, IRAK1BP1, IRAK4, IREB2, IRF1, IRF2, IRF2BP1, IRF2BP2, IRF2BPL, IRF7,
IRF8, IRGQ, IRS1, IRS2, IRX3, IRX5, ISCA1, ISCU, ISG15, ISG20L2, ISL1, ISLR2, ISM2, ISOC2, IST1, ISY1, ISY1-RAB43, ISYNA1, ITFG1, ITFG2, ITGA2, ITGA3, ITGAV, ITGB1, ITGB2,
ITGB3BP, ITGB5, ITGB8, ITGBL1, ITPA, ITPK1, ITPKB, ITPKC, ITPR1, ITPR2, ITPRID2, ITPRIP, ITPRIPL2, IVNS1ABP, IWS1, IZUMO4, JADE1, JADE2, JAG1, JAG2, JAM3, JARID2, JDP2, JHY, JKAMP,
JMJD1C, JMJD4, JMJD6, JMJD7, JMJD7-PLA2G4B, JMJD8, JMY, JOSD2, JPT1, JPT2, JPX, JRK, JRKL, JTB, JUN, JUNB, JUND, JUP, KANK1, KANSL1L, KANSL3, KAT5, KAT6A, KAT6B, KAT7,
KATNA1, KATNAL1, KATNB1, KATNBL1, KATNIP, KAZALD1, KBTBD2, KBTBD3, KBTBD4, KBTBD6, KBTBD7, KBTBD8, KCMF1, KCNAB2, KCNB1, KCNC3, KCND2, KCNG1, KCNH1, KCNH2, KCNH8, KCNJ2, KCNJ6, KCNK15, KCNK5,
KCNN1, KCNN4, KCNQ1DN, KCNQ5, KCTD10, KCTD11, KCTD15, KCTD16, KCTD18, KCTD2, KCTD20, KCTD21, KCTD3, KCTD5, KCTD7, KDELR2, KDM1A, KDM2A, KDM2B, KDM3A, KDM3B, KDM4A, KDM4D, KDM5A, KDM5B,
KDM5C, KDM6A, KDM7A, KDM8, KDSR, KGD4, KHDC1, KHDC4, KHDRBS1, KHDRBS3, KHSRP, KIAA0513, KIAA0586, KIAA0753, KIAA0825, KIAA1143, KIAA1191, KIAA1328, KIAA1549, KIAA1586, KICS2, KIF11, KIF13A, KIF14, KIF15,
KIF16B, KIF18A, KIF18B, KIF1A, KIF1B, KIF20A, KIF20B, KIF21A, KIF22, KIF23, KIF24, KIF26B, KIF27, KIF2A, KIF2C, KIF3B, KIF3C, KIF5B, KIF9, KIFAP3, KIFBP, KIRREL1, KIT, KITLG, KLC2,
KLF10, KLF11, KLF13, KLF4, KLF6, KLF7, KLHDC10, KLHDC2, KLHDC9, KLHL12, KLHL18, KLHL2, KLHL20, KLHL21, KLHL24, KLHL28, KLHL29, KLHL35, KLHL4, KLHL41, KLHL42, KLHL5, KLHL7, KLLN, KLRC4,
KLRC4-KLRK1, KMT2A, KMT2D, KMT2E, KMT5A, KMT5B, KMT5C, KNL1, KNOP1, KNSTRN, KNTC1, KPNA1, KPNA2, KPNA3, KPNA4, KPNA5, KPNA6, KPNB1, KPTN, KRABD5, KRAS, KRCC1, KREMEN1, KREMEN2, KRIT1,
KRR1, KRT10-AS1, KRT15, KRT16, KRT18, KRT19, KRT2, KRT36, KRT8, KRT80, KRT84, KRTAP3-1, KRTCAP2, KTI12, KTN1, KTN1-AS1, KXD1, KYAT1, KYAT3, L2HGDH, L3HYPDH, LACTB, LACTB2, LAGE3, LAMA3,
LAMA4, LAMA5, LAMB1, LAMC1, LAMP1, LAMP2, LAMP3, LAMTOR1, LAMTOR2, LAMTOR3, LAMTOR5, LANCL1, LANCL2, LAPTM4A, LAPTM4B, LARGE2, LARP1B, LARP4, LARP7, LARS1, LARS2, LAS1L, LASP1, LATS1, LATS2,
LBR, LBX2, LCA5, LCMT1, LCMT2, LCOR, LCORL, LCTL, LDAH, LDB1, LDHA, LDHAL6A, LDHB, LDLR, LDLRAD1, LDLRAD3, LEF1, LEMD3, LENG1, LENG8, LENG9, LETM1, LETM2, LETMD1, LEUTX,
LGALS8, LGALS8-AS1, LGMN, LGR4, LGR5, LHFPL2, LHFPL6, LHPP, LHX1, LHX4, LIAS, LIF, LIFR, LIG3, LIG4, LIMA1, LIMK2, LIMS1, LIN28B, LIN37, LIN54, LIN9, LINC00111, LINC00242, LINC00261,
LINC00265, LINC00273, LINC00313, LINC00324, LINC00339, LINC00472, LINC00518, LINC00526, LINC00574, LINC00652, LINC00862, LINC01011, LINC01465, LINC01547, LINC01555, LINC01621, LINC01816, LINC01963, LINC02716, LINC02817, LINC02875, LINC03040, LINGO1, LINGO3, LINS1,
LIPA, LIPH, LIPT1, LIPT2, LLPH, LMAN1, LMAN2, LMAN2L, LMBR1, LMBR1L, LMCD1, LMF1, LMLN, LMNB1, LMO1, LMO4, LMX1B, LNP1, LNPEP, LNX2, LOC100126784, LOC100128164, LOC100128398, LOC100129361, LOC100130417,
LOC100130451, LOC100130691, LOC100130872, LOC100130880, LOC100130987, LOC100131496, LOC100131564, LOC100131655, LOC100132215, LOC100132352, LOC100132356, LOC100133315, LOC100134368, LOC100268168, LOC100270746, LOC100270804, LOC100287036, LOC100287042, LOC100287944, LOC100288069, LOC100288181, LOC100288842, LOC100288846, LOC100288911, LOC100289230,
LOC100289361, LOC100289495, LOC100289511, LOC100294362, LOC100499194, LOC100499489, LOC100505549, LOC100506023, LOC100506178, LOC100506713, LOC100506746, LOC100506804, LOC100506844, LOC100507217, LOC100507250, LOC100507373, LOC100507501, LOC100507557, LOC100507564, LOC100507634, LOC100630918, LOC113230, LOC143666, LOC145783, LOC148413,
LOC148709, LOC150776, LOC151174, LOC153684, LOC155060, LOC256880, LOC283731, LOC284009, LOC284023, LOC284080, LOC284632, LOC284837, LOC286190, LOC339593, LOC344967, LOC375196, LOC389247, LOC399815, LOC439994, LOC440028, LOC440600, LOC643339, LOC643387, LOC643770, LOC644656,
LOC644961, LOC645513, LOC646626, LOC646762, LOC646903, LOC647323, LOC648987, LOC652276, LOC728613, LOC728730, LOC728743, LOC728752, LOC729506, LOC729970, LOC730101, LOC730102, LOC81691, LOC90246, LOH12CR2, LONP1, LONP2, LONRF3, LOXL4, LPAR1, LPAR3,
LPGAT1, LPIN1, LPIN2, LPXN, LRATD2, LRBA, LRCH1, LRCH3, LRCH4, LRFN1, LRFN5, LRIF1, LRIG2, LRIG3, LRP1, LRP11, LRP12, LRP1B, LRP4, LRP6, LRPPRC, LRR1, LRRC1, LRRC10B, LRRC14,
LRRC20, LRRC26, LRRC28, LRRC40, LRRC41, LRRC45, LRRC46, LRRC49, LRRC4C, LRRC56, LRRC57, LRRC58, LRRC59, LRRC61, LRRC73, LRRC8A, LRRC8B, LRRC8C, LRRC8C-DT, LRRC8D, LRRCC1, LRRFIP1, LRRFIP2, LRRIQ1, LRRIQ3,
LRRK1, LRRTM3, LRSAM1, LRTOMT, LSG1, LSM14A, LSM14B, LSM3, LSM6, LSR, LTA4H, LTAP1, LTBP1, LTN1, LTO1, LTV1, LUC7L, LUC7L2, LUC7L3, LURAP1L, LXN, LY6S-AS1, LYN, LYPD3, LYPLA2,
LYRM1, LYRM2, LYRM4, LYRM7, LYSMD1, LYSMD3, LYST, LZIC, M6PR, MAB21L4, MACF1, MACIR, MACO1, MACROD1, MACROH2A1, MACROH2A2, MAD1L1, MAD2L1BP, MAD2L2, MADCAM1, MADD, MAEA, MAF1, MAFA, MAFB,
MAFF, MAFG, MAFG-AS1, MAGED1, MAGED2, MAGEF1, MAGEH1, MAGI1, MAGI2, MAGI2-AS3, MAGI3, MAGOH, MAIP1, MALAT1, MALL, MALSU1, MALT1, MAMDC2, MAMDC4, MAML1, MAML3, MAN1A1, MAN1B1, MAN2A1, MAN2A2,
MAN2C1, MANBA, MANBAL, MANEA, MANEAL, MANF, MANSC4, MAP10, MAP1B, MAP1LC3A, MAP2, MAP2K1, MAP2K6, MAP3K1, MAP3K10, MAP3K11, MAP3K12, MAP3K13, MAP3K14, MAP3K3, MAP3K4, MAP3K5, MAP3K7, MAP3K8, MAP3K9,
MAP4K1, MAP4K2, MAP4K3, MAP4K4, MAP4K5, MAP6D1, MAP7D1, MAPDA, MAPK11, MAPK14, MAPK1IP1L, MAPK6, MAPK7, MAPK8IP3, MAPKAPK3, MAPKAPK5, MAPKAPK5-AS1, MAPKBP1, MAPRE1, MAPRE2, MARCHF3, MARCHF5, MARCHF6, MARCHF7, MARCHF8,
MARCHF9, MARCKS, MARCKSL1, MARF1, MARK2, MARK3, MARS1, MARS2, MARVELD1, MAST2, MASTL, MAT2A, MAT2B, MATCAP2, MATN1, MAU2, MAZ, MB, MB21D2, MBD1, MBD3, MBD4, MBD5, MBD6, MBIP,
MBLAC1, MBLAC2, MBNL1, MBNL2, MBNL3, MBOAT1, MBOAT2, MBOAT7, MBP, MBTD1, MBTPS2, MC1R, MCCC1, MCCC2, MCCD1, MCEE, MCFD2, MCL1, MCM10, MCM2, MCM3, MCM4, MCM6, MCM7, MCM8,
MCMBP, MCMDC2, MCOLN1, MCOLN2, MCRIP2, MCRS1, MCTP1, MCTS1, MCUR1, MDC1, MDH1, MDH1B, MDH2, MDM2, MDM4, MDN1, ME3, MEAF6, MECR, MED1, MED10, MED11, MED12L, MED13, MED13L,
MED14, MED15, MED17, MED18, MED19, MED20, MED21, MED23, MED24, MED25, MED29, MED30, MED8, MEDAG, MEF2A, MEF2D, MEGF9, MEIG1, MEIS1, MEIS2, MELK, MEMO1, MEN1, MEPCE, MESD,
MESP1, MET, METAP1, METAP1D, METAP2, METRN, METTL1, METTL13, METTL14, METTL15, METTL16, METTL18, METTL21A, METTL23, METTL25, METTL25B, METTL26, METTL4, METTL5, METTL8, METTL9, MEX3B, MEX3C, MFAP3, MFAP3L,
MFGE8, MFN1, MFNG, MFSD1, MFSD11, MFSD2A, MFSD6, MFSD8, MGA, MGAT2, MGAT4A, MGAT4B, MGAT5B, MGC12916, MGC16275, MGC2889, MGC45800, MGC72080, MGME1, MGRN1, MGST2, MGST3, MIA2, MIB1, MICAL1,
MICAL2, MICOS13, MICU1, MICU2, MID2, MIDEAS, MIDN, MIER1, MIF, MIF4GD, MIIP, MIMS1, MINDY2, MINPP1, MIOS, MIOX, MIPOL1, MIR1-1, MIR100, MIR100HG, MIR10A, MIR1181, MIR1204, MIR1229, MIR1245A,
MIR1245B, MIR1248, MIR128-1, MIR1282, MIR1288, MIR1292, MIR1307, MIR132, MIR1469, MIR147B, MIR1538, MIR1539, MIR155HG, MIR17, MIR17HG, MIR181A2HG, MIR18A, MIR1908, MIR191, MIR1915, MIR1915HG, MIR193A, MIR193B, MIR196A2, MIR203A,
MIR203B, MIR21, MIR210, MIR210HG, MIR2110, MIR212, MIR2276, MIR2277, MIR22HG, MIR23A, MIR23AHG, MIR24-2, MIR26B, MIR27A, MIR296, MIR298, MIR30A, MIR3131, MIR3134, MIR3143, MIR3153, MIR3165, MIR3175, MIR3184, MIR3185,
MIR3188, MIR3190, MIR3191, MIR3192, MIR3193, MIR31HG, MIR324, MIR326, MIR33B, MIR3610, MIR3613, MIR3615, MIR3619, MIR3621, MIR3622A, MIR3622B, MIR3648-1, MIR3650, MIR3651, MIR3652, MIR3654, MIR3655, MIR3656, MIR365A, MIR3661,
MIR3663, MIR3666, MIR3687-1, MIR378D2, MIR3912, MIR3913-1, MIR3913-2, MIR3917, MIR3922, MIR3928, MIR3935, MIR3939, MIR423, MIR425, MIR4258, MIR4263, MIR4269, MIR4282, MIR4426, MIR4442, MIR4453, MIR4453HG, MIR4461, MIR4462, MIR4466,
MIR4470, MIR4472-2, MIR4479, MIR4482, MIR4488, MIR4492, MIR449C, MIR4500HG, MIR4505, MIR4515, MIR4519, MIR4521, MIR4522, MIR4523, MIR4530, MIR4536-1, MIR4634, MIR4645, MIR4651, MIR4664, MIR4674, MIR4678, MIR4684, MIR4687, MIR4690,
MIR4715, MIR4716, MIR4727, MIR4733, MIR4734, MIR4738, MIR4739, MIR4740, MIR4741, MIR4754, MIR4756, MIR4757, MIR4762, MIR4763, MIR4781, MIR4784, MIR4785, MIR4787, MIR4790, MIR4792, MIR4799, MIR484, MIR548H4, MIR554, MIR591,
MIR612, MIR614, MIR615, MIR622, MIR632, MIR636, MIR639, MIR646HG, MIR661, MIR663A, MIR663B, MIR718, MIR760, MIR9-2, MIR92B, MIR933, MIR935, MIRLET7A3, MIRLET7B, MIRLET7BHG, MIRLET7I, MIS12, MIS18BP1, MISO1, MISP,
MITD1, MIX23, MIXL1, MKKS, MKLN1, MKRN2, MKRN3, MLEC, MLF1, MLH1, MLKL, MLLT10, MLLT11, MLLT6, MLST8, MLXIP, MMAA, MMAB, MMACHC, MMADHC, MMGT1, MMP15, MMP16, MMP17, MMP28,
MMRN2, MMS19, MMS22L, MNAT1, MND1, MNMIP1, MNS1, MNT, MNX1, MOB1A, MOB3A, MOB4, MOCS3, MOK, MON2, MORC2, MORC2-AS1, MORC3, MORC4, MORF4L1, MORF4L2, MORN1, MORN2, MORN4, MOSMO,
MOSPD1, MOSPD3, MOV10, MPC1, MPC2, MPDU1, MPHOSPH10, MPHOSPH6, MPLKIP, MPND, MPP1, MPPE1, MPRIP, MPST, MPV17, MPZL1, MPZL3, MRAS, MRC2, MRE11, MREG, MRFAP1, MRGBP, MRM3, MRNIP,
MROH8, MRPL1, MRPL10, MRPL11, MRPL12, MRPL13, MRPL15, MRPL16, MRPL17, MRPL18, MRPL19, MRPL20, MRPL21, MRPL22, MRPL23, MRPL24, MRPL27, MRPL3, MRPL30, MRPL32, MRPL34, MRPL35, MRPL38, MRPL40, MRPL42,
MRPL43, MRPL44, MRPL45, MRPL45P2, MRPL46, MRPL47, MRPL48, MRPL49, MRPL51, MRPL52, MRPL53, MRPL54, MRPL55, MRPL57, MRPL58, MRPL9, MRPS10, MRPS11, MRPS12, MRPS14, MRPS15, MRPS16, MRPS17, MRPS18A, MRPS18C,
MRPS2, MRPS21, MRPS23, MRPS24, MRPS26, MRPS27, MRPS28, MRPS30, MRPS31, MRPS33, MRPS34, MRPS35, MRPS5, MRPS7, MRPS9, MRRF, MRS2, MRTFA, MRTO4, MS4A6E, MSANTD2, MSANTD4, MSH2, MSH6, MSI2,
MSL1, MSL2, MSL3, MSL3B, MSMO1, MSN, MSRB1, MST1P2, MSTN, MSTO1, MSTO2P, MSX2, MT1A, MT1X, MT2A, MTA3, MTBP, MTCH1, MTCH2, MTCP1, MTERF1, MTERF3, MTERF4, MTF1, MTF2,
MTFP1, MTFR1, MTFR2, MTG2, MTHFD1L, MTHFD2, MTHFD2L, MTHFR, MTHFS, MTIF2, MTIF3, MTM1, MTMR10, MTMR11, MTMR12, MTMR14, MTMR2, MTMR4, MTMR6, MTMR9, MTMR9LP, MTNAP1, MTO1, MTOR, MTPAP,
MTR, MTRES1, MTREX, MTRF1, MTRF1L, MTRFR, MTRR, MTSS2, MTTP, MTX2, MTX3, MUC1, MUC13, MUS81, MUTYH, MVB12A, MVK, MXD1, MXD3, MXI1, MXRA7, MYADM, MYBBP1A, MYBL1, MYBPC2,
MYC, MYCBP, MYCBPAP, MYCL, MYD88, MYEF2, MYEOV, MYG1, MYH7B, MYH9, MYL12A, MYL12B, MYLIP, MYLK-AS1, MYNN, MYO10, MYO15B, MYO18A, MYO19, MYO1B, MYO1D, MYO1E, MYO5A, MYO6, MYO9A,
MYO9B, MYOF, MYORG, MYPN, MYRIP, MYSM1, MZT1, MZT2A, MZT2B, N4BP1, N4BP2, N4BP2L2, N4BP3, NAA15, NAA16, NAA20, NAA25, NAA30, NAA38, NAA40, NAA50, NAAA, NAB1, NAB2, NABP1,
NABP2, NACA, NACA4P, NACC1, NADK2, NAF1, NAGK, NAGPA, NAIF1, NALCN, NALF1, NAMPT, NANOS1, NANP, NAP1L1, NAP1L4, NAP1L5, NAPA, NAPEPLD, NAPG, NAPRT, NARF, NARS1, NARS2, NASP,
NAT10, NAT14, NATD1, NAXD, NAXE, NBAS, NBEAL1, NBL1, NBN, NBPF1, NBPF15, NBPF3, NBR1, NBR2, NCAM1, NCAPD2, NCAPD3, NCAPG, NCAPG2, NCBP1, NCBP2, NCBP3, NCEH1, NCK1, NCKAP1,
NCKAP5L, NCLN, NCMAP, NCOA2, NCOA3, NCOA4, NCOA5, NCOA7, NCOR2, NCR3LG1, NCSTN, NDC1, NDC80, NDE1, NDFIP1, NDNF, NDOR1, NDP, NDRG1, NDRG2, NDRG3, NDST2, NDST4, NDUFA1, NDUFA10,
NDUFA11, NDUFA12, NDUFA13, NDUFA2, NDUFA3, NDUFA5, NDUFA6, NDUFAB1, NDUFAF1, NDUFAF2, NDUFAF3, NDUFAF4, NDUFAF5, NDUFAF6, NDUFAF7, NDUFAF8, NDUFB1, NDUFB10, NDUFB11, NDUFB2, NDUFB3, NDUFB5, NDUFB6, NDUFB8, NDUFB9,
NDUFC1, NDUFC2, NDUFC2-KCTD14, NDUFS1, NDUFS3, NDUFS4, NDUFS5, NDUFS7, NDUFS8, NDUFV1, NEAT1, NECAP1, NECTIN1, NECTIN2, NECTIN3, NECTIN3-AS1, NEDD1, NEDD8, NEDD8-MDP1, NEFH, NEGR1, NEK1, NEK2, NEK3, NEK6,
NEK7, NEK8, NEK9, NELFA, NELFCD, NEMF, NEMP1, NEMP2, NETO2, NEU1, NEURL1B, NEURL2, NEURL4, NF1, NF2, NFAT5, NFATC1, NFATC2, NFATC2IP, NFATC4, NFE2L1, NFE2L2, NFE2L3, NFIA, NFIC,
NFIL3, NFKB1, NFKB2, NFKBIA, NFKBIB, NFKBIL1, NFKBIZ, NFS1, NFX1, NFYA, NFYB, NFYC, NGDN, NGRN, NHERF1, NHLRC1, NHLRC2, NHLRC3, NHLRC4, NHP2, NHSL1-AS1, NHSL2, NIBAN1, NIBAN2, NICN1,
NID1, NIF3L1, NIN, NINL, NIP7, NIPAL3, NIPBL, NIPSNAP2, NKAIN2, NKAIN3, NKAP, NKAPD1, NKAPP1, NKD1, NKIRAS1, NKIRAS2, NKTR, NKX6-1, NLE1, NLRP6, NMD3, NME1, NME1-NME2, NME2, NME3,
NME5, NME7, NME9, NMNAT1, NMNAT2, NMRAL1, NMT1, NNT, NOA1, NOC3L, NOC4L, NOCT, NOD1, NOD2, NODAL, NOG, NOL11, NOL3, NOL7, NOL8, NOLC1, NOM1, NONO, NOP10, NOP14,
NOP14-AS1, NOP16, NOP2, NOP53, NOP56, NOP58, NOS1AP, NOTCH1, NOTCH2, NOTCH2NLA, NOTUM, NOXA1, NOXO1, NPAS2, NPAT, NPC1, NPHP4, NPL, NPLOC4, NPM1, NPM3, NPPC, NPTX1, NPY1R, NPY2R,
NQO1, NQO2, NR0B2, NR1D1, NR1D2, NR1H2, NR1H3, NR2C1, NR2F1, NR2F2, NR3C2, NR4A2, NR4A3, NR6A1, NRARP, NRAS, NRBF2, NRBP1, NRDC, NRF1, NRG2, NRP1, NRP2, NRROS, NSA2,
NSD1, NSD2, NSD3, NSDHL, NSFL1C, NSG2, NSL1, NSMAF, NSMCE1, NSMCE2, NSMCE3, NSMCE4A, NSRP1, NSUN2, NSUN3, NSUN4, NSUN5, NSUN6, NT5C, NT5C2, NT5C3A, NT5DC1, NT5DC2, NT5E, NTMT1,
NTNG2, NTPCR, NTRK2, NTSR1, NUAK1, NUAK2, NUBP1, NUBP2, NUBPL, NUCB1, NUCKS1, NUCLEOLIN, NUDCD1, NUDCD2, NUDCD3, NUDT13, NUDT15, NUDT16L2P, NUDT17, NUDT19, NUDT2, NUDT22, NUDT3, NUDT4, NUDT4B,
NUDT5, NUDT6, NUDT8, NUDT9, NUF2, NUFIP1, NUFIP2, NUMA1, NUMB, NUP107, NUP133, NUP153, NUP155, NUP160, NUP205, NUP214, NUP35, NUP37, NUP42, NUP50, NUP54, NUP58, NUP62, NUP85, NUP88,
NUP98, NUPR1, NUS1, NUSAP1, NUTF2, NVL, NWD1, NXF1, NXPE3, NXT1, NXT2, OAF, OARD1, OAS3, OAT, OAZ2, OAZ3, OBI1, OCIAD1, OCLN, ODAD1, ODAD3, ODC1, ODF2L, ODR4,
OGA, OGDH, OGFOD2, OGFOD3, OGFRL1, OGG1, OGT, OIP5, OIP5-AS1, OLFML2A, OLFML2B, OLMALINC, ONECUT3, OPA1, OPA3, OPLAH, OR1F2P, OR4K5, OR7G3, ORAI1, ORAI3, ORC1, ORC2, ORC3, ORC4,
ORC5, ORMDL1, ORMDL2, ORMDL3, OS9, OSBP, OSBPL3, OSBPL6, OSBPL9, OSCAR, OSCP1, OSGEP, OSGEPL1, OSGIN1, OSGIN2, OSMR, OSR2, OST4, OSTC, OSTCP1, OSTM1, OTUB1, OTUD1, OTUD3, OTUD4,
OTUD5, OTUD6B, OTUD7B, OTULIN, OTX1, OXA1L, OXLD1, OXR1, OXSR1, P2RX4, P2RY11, P3H1, P3H2, P3H4, P4HA1, P4HB, P4HTM, PA2G4, PAAF1, PABIR1, PABIR2, PABIR3, PABPC4, PABPC4L, PABPN1,
PACC1, PACRG, PACRGL, PACS1, PACSIN2, PACSIN3, PAF1, PAFAH1B1, PAFAH1B2, PAFAH1B3, PAFAH2, PAGR1, PAICS, PAIP1, PAIP2, PAIP2B, PAK1, PAK1IP1, PAK4, PALB2, PALD1, PALS1, PAM, PAM16, PAN2,
PANK1, PANK2, PANK3, PANX1, PAPOLA, PAPOLG, PAPSS2, PAQR4, PARD3, PARD6B, PARK7, PARL, PARN, PARP1, PARP10, PARP12, PARP14, PARP16, PARP2, PARP4, PARP6, PARP8, PARP9, PARPBP, PARS2,
PARVA, PASK, PATJ, PATL1, PAWR, PAX2, PAX5, PAXBP1, PAXBP1-AS1, PAXIP1, PBDC1, PBLD, PBRM1, PBX3, PC, PCBD2, PCBP1, PCBP1-AS1, PCBP2, PCBP3, PCCA, PCCB, PCDH12, PCDH18, PCDH7,
PCDH9, PCDHAC2, PCDHB10, PCDHB2, PCDHGB2, PCDHGB7, PCDHGC3, PCF11, PCGF1, PCGF6, PCID2, PCIF1, PCLAF, PCM1, PCMTD2, PCNA, PCNA-AS1, PCNP, PCNX1, PCNX3, PCNX4, PCOLCE2, PCSK4, PCSK5, PCSK7,
PCTP, PCYOX1L, PCYT1A, PDAP1, PDCD10, PDCD11, PDCD2, PDCD2L, PDCD4, PDCD6, PDCD6IP, PDCD7, PDCL, PDCL3, PDE10A, PDE12, PDE3B, PDE4A, PDE4DIP, PDE5A, PDE6D, PDE7A, PDE8A, PDF, PDGFA,
PDGFD, PDHB, PDHX, PDIA3, PDIA4, PDIK1L, PDK2, PDK4, PDLIM4, PDLIM5, PDLIM7, PDP1, PDP2, PDS5A, PDSS2, PDXDC1, PDXP, PDZD4, PDZD7, PDZD8, PEAK1, PEAR1, PECR, PEDS1, PEDS1-UBE2V1,
PEF1, PEG10, PELI1, PELP1, PEMT, PER2, PERP, PET100, PET117, PEX1, PEX10, PEX11B, PEX11G, PEX12, PEX13, PEX16, PEX2, PEX26, PEX3, PEX39, PEX6, PEX7, PFAS, PFDN4, PFDN5,
PFKFB2, PFKFB3, PFKM, PFN2, PFN4, PGAM2, PGAP1, PGAP2, PGAP3, PGAP4, PGAP6, PGBD1, PGBD4, PGD, PGGT1B, PGK1, PGLS, PGM1, PGM2, PGM2L1, PGR, PGRMC1, PGRMC2, PGS1, PHACTR4,
PHAX, PHB1, PHB2, PHC1, PHF1, PHF10, PHF12, PHF14, PHF21A, PHF21B, PHF23, PHF5A, PHF6, PHF7, PHF8, PHGDH, PHIP, PHKB, PHKG1, PHKG2, PHLDA1, PHLDA2, PHLDA3, PHLDB1, PHLDB3,
PHOSPHO1, PHOSPHO2, PHOSPHO2-KLHL23, PHPT1, PHRF1, PHTF1, PHTF2, PHYH, PI4K2A, PI4KA, PIAS1, PIAS2, PIBF1, PICALM, PICK1, PIERCE1, PIF1, PIGB, PIGF, PIGG, PIGH, PIGK, PIGM, PIGO, PIGT,
PIGU, PIGV, PIGW, PIGX, PIH1D1, PIH1D2, PIK3CA, PIK3CD, PIK3IP1, PIK3R3, PIKFYVE, PIM1, PIM2, PIM3, PIMREG, PIN4, PINK1, PINX1, PIP4K2B, PIP4P1, PIP5K1A, PIP5KL1, PITPNC1, PITX1, PJA1,
PJA2, PJVK, PKD2L2, PKIB, PKIG, PKM, PKN2, PKN3, PKNOX1, PKP4, PLAAT1, PLAAT3, PLAC8, PLAG1, PLAGL2, PLAU, PLBD1, PLBD2, PLCD3, PLCE1, PLCG1, PLCL1, PLCXD2, PLD1, PLEC,
PLEKHA1, PLEKHA3, PLEKHA5, PLEKHA7, PLEKHA8, PLEKHA8P1, PLEKHB2, PLEKHF1, PLEKHF2, PLEKHG1, PLEKHG2, PLEKHH3, PLEKHJ1, PLEKHM3, PLEKHO1, PLEKHO2, PLGRKT, PLIN1, PLK1, PLK2, PLK3, PLOD2, PLP2, PLPP1, PLPP3,
PLPP5, PLPP6, PLS1, PLS3, PLSCR1, PLSCR4, PLTP, PLXNA3, PLXNA4, PLXNB1, PLXNB2, PLXNB3, PLXND1, PM20D1, PM20D2, PMAIP1, PMEL, PMF1, PMF1-BGLAP, PML, PMM2, PMPCB, PMS1, PMS2, PMS2P3,
PMS2P4, PMVK, PNISR, PNKP, PNMA1, PNN, PNO1, PNP, PNPLA2, PNPLA8, PNPO, PNPT1, PNRC1, PNRC2, POC1A, POC1B, POC1B-GALNT4, POC5, PODNL1, PODXL, POFUT1, POFUT3, POFUT4, POGK, POGLUT2,
POGLUT3, POGZ, POLD1, POLD2, POLD3, POLD4, POLDIP2, POLDIP3, POLE2, POLE3, POLE4, POLG, POLG2, POLH, POLI, POLK, POLM, POLQ, POLR1A, POLR1B, POLR1C, POLR1D, POLR1E, POLR1F, POLR1G,
POLR1H, POLR2A, POLR2B, POLR2C, POLR2D, POLR2H, POLR2I, POLR2J4, POLR2K, POLR2L, POLR2M, POLR3A, POLR3B, POLR3C, POLR3E, POLR3F, POLR3G, POLR3GL, POLR3H, POLRMT, POM121L2, POMT2, POP4, POP5, POP7,
POPDC1, POPDC1-AS1, POPDC3, POR, POT1, POU2F1, POU2F3, POU3F2, POU6F1, PPA1, PPA2, PPAT, PPCS, PPDPF, PPFIA1, PPFIA3, PPFIBP1, PPFIBP2, PPHLN1, PPIA, PPIB, PPIC, PPID, PPIF, PPIG,
PPIH, PPIL1, PPIL3, PPIL4, PPIL6, PPL, PPM1B, PPM1D, PPM1G, PPM1H, PPM1K, PPM1L, PPME1, PPOX, PPP1CB, PPP1CC, PPP1R12A, PPP1R12B, PPP1R13L, PPP1R15B, PPP1R2, PPP1R35, PPP1R37, PPP1R3C, PPP1R3D,
PPP1R3E, PPP1R3F, PPP1R7, PPP1R8, PPP1R9A, PPP1R9B, PPP2CA, PPP2R1B, PPP2R3B, PPP2R3C, PPP2R5A, PPP2R5B, PPP2R5E, PPP3CA, PPP3CA-DT, PPP4R2, PPP4R3A, PPP4R3B, PPP5C, PPP6C, PPP6R1, PPP6R3, PPRC1, PPTC7, PPWD1,
PQBP1, PRAC2, PRADC1, PRAF2, PRC1, PRCC, PRCD, PRCP, PRDM1, PRDM10, PRDM10-DT, PRDM2, PRDM4, PRDM5, PRDX1, PRDX2, PRDX3, PRDX5, PRDX6, PRECSIT, PRELID1, PREP, PREPL, PREX1, PRH1-PRR4,
PRICKLE1, PRICKLE3, PRIM2, PRKAA1, PRKAB1, PRKAB2, PRKACB, PRKAG1, PRKAG2, PRKAR1B, PRKCA, PRKCE, PRKCG, PRKCI, PRKCSH, PRKDC, PRKG1, PRKN, PRKRA, PRKRIP1, PRKX, PRM3, PRMT1, PRMT2IP, PRMT3,
PRMT5, PRMT9, PRNP, PROC, PROCA1, PROKR1, PRORP, PRORSD1P, PROSER1, PROSER3, PRP4K, PRPF18, PRPF19, PRPF3, PRPF31, PRPF38A, PRPF38B, PRPF40A, PRPF6, PRPF8, PRPS1, PRPS2, PRPSAP1, PRR11, PRR13,
PRR14, PRR14L, PRR15, PRR19, PRR34, PRR7, PRRC2C, PRRT2, PRRX1, PRSS23, PRSS35, PRTG, PRXL2A, PSAP, PSAT1, PSCA, PSD, PSD3, PSEN1, PSEN2, PSENEN, PSIP1, PSMA1, PSMA2, PSMA3,
PSMA3-AS1, PSMA4, PSMA6, PSMB1, PSMB10, PSMB2, PSMB3, PSMB4, PSMB6, PSMB7, PSMC2, PSMC3, PSMC3IP, PSMC4, PSMC5, PSMC6, PSMD10, PSMD11, PSMD13, PSMD14, PSMD3, PSMD4, PSMD5, PSMD6, PSMD7,
PSMD8, PSMD9, PSME2, PSME3, PSME3IP1, PSMG1, PSMG3, PSPC1, PSPH, PSTK, PTAR1, PTBP1, PTCD1, PTCD2, PTCD3, PTDSS1, PTDSS2, PTEN, PTENP1, PTGER4, PTGES2, PTGES3, PTGFRN, PTGIS, PTGR1,
PTGR3, PTHLH, PTMA, PTMS, PTOV1, PTP4A1, PTP4A2, PTPN1, PTPN13, PTPN14, PTPN18, PTPN21, PTPN4, PTPRG, PTPRH, PTPRJ, PTPRK, PTPRS, PTPRU, PTRH1, PTRH2, PTRHD1, PTS, PTTG1, PTTG1IP,
PTX3, PUF60, PUM1, PUM3, PURA, PURB, PUS10, PUS7, PUS7L, PUSL1, PVR, PVT1, PWP1, PWWP2A, PWWP2B, PXDC1, PXT1, PYDC1, PYGB, PYGO1, PYGO2, PYM1, PYROXD1, PYROXD2, QKI,
QPCT, QPCTL, QRICH1, QRSL1, QSER1, QSOX1, QTRT2, R3HCC1L, R3HDM1, RAB10, RAB11A, RAB11B, RAB11FIP3, RAB12, RAB13, RAB14, RAB18, RAB1A, RAB1B, RAB21, RAB23, RAB24, RAB26, RAB27B, RAB28,
RAB29, RAB2A, RAB2B, RAB30, RAB32, RAB33A, RAB33B, RAB34, RAB35, RAB36, RAB39A, RAB3GAP1, RAB3IP, RAB43, RAB4B, RAB4B-EGLN2, RAB5A, RAB5B, RAB5C, RAB5IF, RAB6A, RAB6B, RAB7A, RAB8A, RAB8B,
RABEP2, RABEPK, RABGAP1, RABGEF1, RABGGTA, RABIF, RABL3, RABL6, RAC1, RACGAP1, RAD1, RAD17, RAD18, RAD21, RAD21-AS1, RAD23B, RAD50, RAD51, RAD51AP1, RAD51C, RAD51D, RAD51L3-RFFL, RAD52, RAD54B, RAD54L,
RAD9B, RADX, RAE1, RAET1G, RAF1, RALA, RALB, RALGAPB, RALGPS2, RALY, RALYL, RAMAC, RAMP1, RAN, RANBP1, RANBP10, RANBP2, RANBP6, RANBP9, RANGAP1, RAP1B, RAP1GDS1, RAP2A, RAP2B, RAP2C
